# UMC-11

Organism: Homo sapiens
Source: Harmonizome dataset COSMIC Cell Line Gene CNV Profiles
Set type: cell line
Association: gene-cell line associations by copy number variation of gene across cell lines
Measurement: copy number variation by microarray

disease: carcinoid (Cell Line Ontology, CLO_0009483)

High copy number (375):
SBDS, STAG3L4, GTF2IRD1P1, RABGEF1, KCTD7, TMEM248, LOC493754, PMS2P4, LINC00174, GUSB, TPST1, CCT6A2P, ASL, MIR4650-2, TYW1, CRCP, VKORC1L1, FAM234B, MIR613, EMP1, LOC100287834, INTS4P2, LOC441242, PRB1, LINC01559,
ZNF733P, HTR7P1, GSG1, NANOGNB, CLEC4C, APOBEC1, PRB3, PRB4, ERV3-1, TAS2R13, LINC00951, TAS2R14, TAS2R50, TAS2R10, CCT6A3P, LOC641746, LRFN2, KCNK16, GPRC5D, SAYSD1, DNAH8, ZNF736, TAS2R8, LOC100131047, ZNF679,
KCNK5, ZNF138, TAS2R9, TAS2R7, ZNF92, KCNK17, NANOG, TDRG1, GLO1, GDF3, YBX3, PRR4, PRH1, PRH2, LOC100506314, ZNF273, HEBP1, ZNF117, ZNF680, GLP1R, LOH12CR2, ZNF107, ETV6, MANSC1, RNU6-19P,
MOCS1, SLC2A14, GRIN2B, LOC100128885, LRP6, DAAM2, STRAP, BCL2L14, SKP1P2, PTPRO, KIF6, EPS8, BORCS5, SLC15A5, DERA, LMO3, MIR4283-1, SNORA22, DPPA3, SRD5A1, LRRC14B, PLEKHG4B, NSUN2, UBE2QL1, MIR4457,
PDCD6, CLPTM1L, CCDC127, NKD2, IRX2-DT, IRX2, IRX4, AHRR, LOC100506688, EXOC3-AS1, MIR4635, SLC12A7, SDHA, LINC02145, MIR4277, MED10, TPPP, EXOC3, CEP72, LOC100996325, MRPL36, NDUFS6, SLC6A19, MIR4454, MIR4456,
SLC9A3, TRIP13, SLC9A3-OT1, IRX1, SLC6A18, ADAMTS16, SLC6A3, LPCAT1, TERT, LOC728613, CFAP90, SDHAP3, ANKRD33B, ROPN1L, ROPN1L-AS1, ATPSCKMT, ZDHHC11, CCT5, CMBL, FASTKD3, MTRR, DAP, MARCHF6, MIR4636, LOC729506,
MIR4458, TARS1, DROSHA, C5orf22, BASP1-AS1, ZNF622, NPR3, LOC100506548, BASP1, LOC340113, SUB1, PRKAA1, SNORD123, MARCHF11, TTC33, RETREG1, TAS2R1, CARD6, SNORD72, SEMA5A, RXFP3, RPL37, SLC45A2, C1QTNF3, LOC401177,
PLCXD3, PTGER4, MROH2B, MYO10, C7, AMACR, OTULINL, LIFR, SLC1A3, C6, IL7R, C9, EGFLAM, FYB1, ANKH, MIR3650, CPLANE1, RICTOR, DNAH5, MIR4637, LOC100130744, SPEF2, GDNF-AS1, EGFLAM-AS4, DAB2,
EGFLAM-AS2, GDNF, NUP155, WDR70, NIPBL, FBXO4, LOC100132356, ZBTB35, HMGCS1, RIMOC1, TRIO, CCL28, GHR, ANXA2R, LOC648987, OSMR, LOC153684, LOC100506639, OXCT1, LOC646719, CAPSL, UGT3A2, TMEM267, LMBRD2, PAIP1,
SELENOP, SKP2, CCDC152, FBXL7, UGT3A1, C5orf34, MIR580, MRPS30, RANBP3L, FGF10, RAD1, RAI14, BRIX1, HCN1, PRLR, AGXT2, DNAJC21, TTC23L, NNT, LOC340107, DHX15, SOD3, MIR573, CCDC149, CDKN1B,
PRB2, APOLD1, RPL13AP20, DDX47, GPRC5A, TAS2R46, CREBL2, TAS2R31, TAS2R43, TAS2R30, TAS2R19, MIR614, TAS2R20, TAS2R42, GPR19, PRH1-PRR4, LOC100129361, CHEK2P2, HERC2P3, ATF7IP, DUSP16, HERC2P7, GOLGA8CP, GOLGA6L6, AUTS2,
MIR1244-1, REREP3, MGST1, RERGL, MIR3974, PLCZ1, CAPZA3, PIK3C2G, NF1P2, POTEB, NBEAP1, LOC727924, LOC646214, OR4N4, OR4M2, OR4N3P, CXADRP2, SLCO1C1, AEBP2, PDE3A, LOC100506393, PLEKHA5, SLCO1B3, SLCO1B1, SLCO1B7,
IAPP, GOLT1B, RECQL, PYROXD1, H3-5, SLCO1A2, ETFBKMT, DENND5B-AS1, GYS2, LDHB, AMN1, INTS4, DENND5B, KCNJ8, TMTC1, ERGIC2, OVCH1, FAR2, OVCH1-AS1, ST8SIA1, CMAS, ABCC9, REP15, MRPS35, CCDC91,
MANSC4, KLHL42, ETNK1, C2CD5, PPFIBP1, SMCO2, TM7SF3, FGFR1OP2, BMAL2, MED21, C12orf71, STK38L, BHLHE41, INTS13, MIR920, TENT4A, RASSF8, RASSF8-AS1, MIR4278, MIR4302, SSPN, ITPR2, LOC442132, BRD9, LINC00477,
ADCY2, SOX5, BCAT1, MIR4279, LINC02909, MTMR12, ZFR, ADAMTS12, IRAG2, LOC285692, ETFRF1, DNAI7, PDZD2, GOLPH3, CTNND2, KRAS, LSP1P3, CDH6, PRDM9, CDH10, PMCHL1, CDH9, CDH12, CDH18, GUSBP1

Low copy number (31):
- LOC100132167
- LOC286297 (methylenetetrahydrofolate dehydrogenase (NADP+ dependent) 1 like pseudogene)
- AQP7P3 (aquaporin 7 pseudogene 3)
- FAM95B1 (family with sequence similarity 95 member B1)
- ZNG1E (Zn regulated GTPase metalloprotein activator 1E)
- LOC642929 (general transcription factor II, i pseudogene)
- ANKRD20A3P (ankyrin repeat domain 20 family member A3, pseudogene)
- LOC554249
- GOLGA8T (golgin A8 family member T)
- ULK4P3 (ULK4 pseudogene 3)
- FGF7P3 (fibroblast growth factor 7 pseudogene 3)
- PRAMEF1 (PRAME family member 1)
- ARSD (arylsulfatase D)
- ARSL (arylsulfatase L)
- GYG2 (glycogenin 2)
- XG (Xg glycoprotein (Xg blood group))
- LINC02249 (long independently transcribed non-coding RNA 2249)
- ALDH1B1 (aldehyde dehydrogenase 1 family member B1)
- IGFBPL1 (insulin like growth factor binding protein like 1)
- CNTNAP3 (contactin associated protein family member 3)
- FAM201A (family with sequence similarity 201 member A)
- ANKRD18A (ankyrin repeat domain 18A)
- FAM95C (family with sequence similarity 95 member C)
- ZNF658B (zinc finger protein 658B (pseudogene))
- ARSF (arylsulfatase F)
- ARSH (arylsulfatase family member H)
- SPATA31A6 (SPATA31 subfamily A member 6)
- CNTNAP3B (contactin associated protein family member 3B)
- IZUMO3 (IZUMO family member 3)
- ELAVL2 (ELAV like RNA binding protein 2)
- ALG1L2 (ALG1 chitobiosyldiphosphodolichol beta-mannosyltransferase like 2)
